Gene set: JHU-011
Species: Homo sapiens
Database: Harmonizome dataset COSMIC Cell Line Gene CNV Profiles
Description: Human head and neck squamous cell carcinoma (HNSCC) cell line. (BRENDA Tissue and Enzyme Source Ontology, BTO_0003891)
Set type: cell line
Association: gene-cell line associations by copy number variation of gene across cell lines
Measurement: copy number variation by microarray

Low copy number (47):
- LCA5L (lebercilin LCA5 like)
- GET1 (guided entry of tail-anchored proteins factor 1)
- UBASH3A (ubiquitin associated and SH3 domain containing A)
- TMPRSS3 (transmembrane serine protease 3)
- TFF1 (trefoil factor 1)
- TFF2 (trefoil factor 2)
- MX2 (MX dynamin like GTPase 2)
- TFF3 (trefoil factor 3)
- FAM3B (FAM3 metabolism regulating signaling molecule B)
- MX1 (MX dynamin like GTPase 1)
- ZNF295-AS1 (ZNF295 antisense RNA 1)
- PRDM15 (PR/SET domain 15)
- UMODL1 (uromodulin like 1)
- LINC00112 (long independently transcribed non-coding RNA 112)
- LINC00111 (long independently transcribed non-coding RNA 111)
- UMODL1-AS1 (UMODL1 antisense RNA 1)
- C2CD2 (C2 calcium dependent domain containing 2)
- ZBTB21 (zinc finger and BTB domain containing 21)
- TMPRSS2 (transmembrane serine protease 2)
- RIPK4 (receptor interacting serine/threonine kinase 4)
- LINC00479 (long independently transcribed non-coding RNA 479)
- TRIML2 (tripartite motif family like 2)
- TRIML1 (tripartite motif family like 1)
- LOC339975 (uncharacterized LOC339975)
- ZFP42 (ZFP42 zinc finger protein)
- ABCG1 (ATP binding cassette subfamily G member 1)
- MTNR1A (melatonin receptor 1A)
- FAT1 (FAT atypical cadherin 1)
- IGSF5 (immunoglobulin superfamily member 5)
- SH3BGR (SH3 domain binding glutamate rich protein)
- B3GALT5-AS1 (B3GALT5 antisense RNA 1)
- B3GALT5 (beta-1,3-galactosyltransferase 5)
- PCP4 (Purkinje cell protein 4)
- MIR3197 (microRNA 3197)
- LINC00323 (long independently transcribed non-coding RNA 323)
- PLAC4 (placenta associated 4)
- DSCAM (DS cell adhesion molecule)
- DSCAM-IT1 (DSCAM intronic transcript 1)
- DSCAM-AS1 (DSCAM antisense RNA 1)
- MIR4760 (microRNA 4760)
- BACE2 (beta-secretase 2)
- OR4N4 (olfactory receptor family 4 subfamily N member 4)
- ZNF630 (zinc finger protein 630)
- SSX6P (SSX family member 6, pseudogene)
- SPACA5 (sperm acrosome associated 5)
- OR52N5 (olfactory receptor family 52 subfamily N member 5)
- OR52N1 (olfactory receptor family 52 subfamily N member 1)
